sensitive to acetic acid
Schizosaccharomyces pombe, PomBase single-locus phenotype annotations

A phenotype observed in the vegetative growth phase of the life cycle in which cells show increased sensitivity to acetic acid. Cells stop growing (and may die) at a concentration of acetic acid that allows wild type cells to grow.

Identifier: FYPO:0005985
Synonyms: hypersensitive to acetic acid; sensitive to acetic acid during vegetative growth
Parent terms: is a increased sensitivity to chemical during vegetative growth

Genes whose perturbation gives this phenotype (1):
- rsv1 (DNA-binding transcription repressor Rsv1): rsv1delta (deletion, cell growth assay) PMID:28342076
